Organism: Homo sapiens
Source: DisGeNET, all sources
Class: Finding

Score 0.1 to 0.3 (14):
- BBS1 (Bardet-Biedl syndrome 1)
- ABCC2 (ATP binding cassette subfamily C member 2)
- PKHD1 (PKHD1 ciliary IPT domain containing fibrocystin/polyductin)
- AKR1D1 (aldo-keto reductase family 1 member D1)
- STK11 (serine/threonine kinase 11)
- HNF1B (HNF1 homeobox B)
- CYP7B1 (cytochrome P450 family 7 subfamily B member 1)
- AMACR (alpha-methylacyl-CoA racemase)
- UGT1A1 (UDP glucuronosyltransferase family 1 member A1)
- CCDC28B (coiled-coil domain containing 28B)
- HSD3B7 (hydroxy-delta-5-steroid dehydrogenase, 3 beta- and steroid delta-isomerase 7)
- B3GLCT (beta 3-glucosyltransferase)
- ESCO2 (establishment of sister chromatid cohesion N-acetyltransferase 2)
- DZIP1L (DAZ interacting zinc finger protein 1 like)

Disease: Biliary tract abnormality
UMLS: C0549613
